Compound: PKR Inhibitor
Species: Homo sapiens
Database: DSigDB
Evidence: kinase inhibitor profiling, MRC panel

Targets (92):
- MAPK8 (mitogen-activated protein kinase 8): 9.0% of control activity at 10.00uM
- MARK1 (microtubule affinity regulating kinase 1): 9.0% of control activity at 1.00uM; 1.0% of control activity at 10.00uM
- DYRK3 (dual specificity tyrosine phosphorylation regulated kinase 3): 7.0% of control activity at 1.00uM; 2.0% of control activity at 10.00uM
- MAP2K2 (mitogen-activated protein kinase kinase 2): 2.0% of control activity at 1.00uM; 1.0% of control activity at 10.00uM
- MAP3K11 (mitogen-activated protein kinase kinase kinase 11): 6.0% of control activity at 1.00uM; 2.0% of control activity at 10.00uM
- INSR (insulin receptor): 8.0% of control activity at 10.00uM
- AURKA (aurora kinase A): 12.0% of control activity at 1.00uM; 3.0% of control activity at 10.00uM
- JAK2 (Janus kinase 2): 12.0% of control activity at 1.00uM; 4.0% of control activity at 10.00uM
- DYRK2 (dual specificity tyrosine phosphorylation regulated kinase 2): 4.0% of control activity at 1.00uM; 1.0% of control activity at 10.00uM
- HIPK2 (homeodomain interacting protein kinase 2): 14.0% of control activity at 1.00uM; 3.0% of control activity at 10.00uM
- SRC (SRC proto-oncogene, non-receptor tyrosine kinase): 12.0% of control activity at 10.00uM
- MAPK12 (mitogen-activated protein kinase 12): 11.0% of control activity at 10.00uM
- HIPK1 (homeodomain interacting protein kinase 1): 10.0% of control activity at 10.00uM
- INSRR (insulin receptor related receptor): 9.0% of control activity at 10.00uM
- AURKB (aurora kinase B): 4.0% of control activity at 1.00uM; 1.0% of control activity at 10.00uM
- FGFR1 (fibroblast growth factor receptor 1): 8.0% of control activity at 10.00uM
- MARK2 (microtubule affinity regulating kinase 2): 11.0% of control activity at 1.00uM; 2.0% of control activity at 10.00uM
- PDGFRA (platelet derived growth factor receptor alpha): 12.0% of control activity at 10.00uM
- HIPK3 (homeodomain interacting protein kinase 3): 11.0% of control activity at 10.00uM
- RPS6KB1 (ribosomal protein S6 kinase B1): 12.0% of control activity at 10.00uM
- MKNK1 (MAPK interacting serine/threonine kinase 1): 4.0% of control activity at 1.00uM; 2.0% of control activity at 10.00uM
- CSNK1D (casein kinase 1 delta): 4.0% of control activity at 10.00uM
- SIK2 (salt inducible kinase 2): 4.0% of control activity at 10.00uM
- DYRK1A (dual specificity tyrosine phosphorylation regulated kinase 1A): 3.0% of control activity at 1.00uM; 1.0% of control activity at 10.00uM
- MYLK (myosin light chain kinase): 5.0% of control activity at 10.00uM
- IRAK1 (interleukin 1 receptor associated kinase 1): 6.0% of control activity at 1.00uM; 6.0% of control activity at 10.00uM
- PIM3 (Pim-3 proto-oncogene, serine/threonine kinase): 2.0% of control activity at 10.00uM
- CDK2 (cyclin dependent kinase 2): 5.0% of control activity at 1.00uM; 5.0% of control activity at 10.00uM
- CAMKK2 (calcium/calmodulin dependent protein kinase kinase 2): 10.0% of control activity at 10.00uM
- NTRK1 (neurotrophic receptor tyrosine kinase 1): 6.0% of control activity at 1.00uM; 2.0% of control activity at 10.00uM
- BTK (Bruton tyrosine kinase): 11.0% of control activity at 10.00uM
- PDK1 (pyruvate dehydrogenase kinase 1): 8.0% of control activity at 10.00uM
- PIM1 (Pim-1 proto-oncogene, serine/threonine kinase): 11.0% of control activity at 1.00uM; 5.0% of control activity at 10.00uM
- RPS6KA3 (ribosomal protein S6 kinase A3): 6.0% of control activity at 10.00uM
- PAK4 (p21 (RAC1) activated kinase 4): 15.0% of control activity at 10.00uM
- LCK (LCK proto-oncogene, Src family tyrosine kinase): 15.0% of control activity at 10.00uM
- STK24 (serine/threonine kinase 24): 12.0% of control activity at 1.00uM
- CDK9 (cyclin dependent kinase 9): 11.0% of control activity at 1.00uM; 2.0% of control activity at 10.00uM
- IRAK4 (interleukin 1 receptor associated kinase 4): 8.0% of control activity at 10.00uM
- MAP3K9 (mitogen-activated protein kinase kinase kinase 9): 11.0% of control activity at 1.00uM; 2.0% of control activity at 10.00uM
- MAPK7 (mitogen-activated protein kinase 7): 9.0% of control activity at 1.00uM; 4.0% of control activity at 10.00uM
- MAP2K6 (mitogen-activated protein kinase kinase 6): 12.0% of control activity at 10.00uM
- PRKAA2 (protein kinase AMP-activated catalytic subunit alpha 2): 3.0% of control activity at 1.00uM; 1.0% of control activity at 10.00uM
- MAPK15 (mitogen-activated protein kinase 15): 3.0% of control activity at 1.00uM; 3.0% of control activity at 10.00uM
- PKN2 (protein kinase N2): 2.0% of control activity at 1.00uM; 2.0% of control activity at 10.00uM
- RPS6KA1 (ribosomal protein S6 kinase A1): 13.0% of control activity at 1.00uM; 4.0% of control activity at 10.00uM
- PRKD1 (protein kinase D1): 6.0% of control activity at 1.00uM; 3.0% of control activity at 10.00uM
- MAPK9 (mitogen-activated protein kinase 9): 12.0% of control activity at 10.00uM
- PHKA2 (phosphorylase kinase regulatory subunit alpha 2): 4.0% of control activity at 10.00uM
- CSNK2A1 (casein kinase 2 alpha 1): 5.0% of control activity at 10.00uM
- BRSK1 (BR serine/threonine kinase 1): 3.0% of control activity at 1.00uM; 1.0% of control activity at 10.00uM
- NUAK1 (NUAK family kinase 1): 2.0% of control activity at 1.00uM; 1.0% of control activity at 10.00uM
- MELK (maternal embryonic leucine zipper kinase): 6.0% of control activity at 1.00uM; 3.0% of control activity at 10.00uM
- TBK1 (TANK binding kinase 1): 7.0% of control activity at 1.00uM; 5.0% of control activity at 10.00uM
- IGF1R (insulin like growth factor 1 receptor): 4.0% of control activity at 10.00uM
- FLT1 (fms related receptor tyrosine kinase 1): 3.0% of control activity at 1.00uM; 2.0% of control activity at 10.00uM
- CHEK1 (checkpoint kinase 1): 4.0% of control activity at 10.00uM
- MAP3K7 (mitogen-activated protein kinase kinase kinase 7): 4.0% of control activity at 1.00uM; 1.0% of control activity at 10.00uM
- STK33 (serine/threonine kinase 33): 10.0% of control activity at 10.00uM
- TSSK1B (testis specific serine kinase 1B): 15.0% of control activity at 10.00uM
- MAP2K1 (mitogen-activated protein kinase kinase 1): 2.0% of control activity at 1.00uM; 0.0% of control activity at 10.00uM
- ROCK2 (Rho associated coiled-coil containing protein kinase 2): 5.0% of control activity at 1.00uM; 2.0% of control activity at 10.00uM
- RIPK2 (receptor interacting serine/threonine kinase 2): 15.0% of control activity at 10.00uM
- TAOK1 (TAO kinase 1): 15.0% of control activity at 1.00uM; 4.0% of control activity at 10.00uM
- PRKACA (protein kinase cAMP-activated catalytic subunit alpha): 10.0% of control activity at 10.00uM
- MARK4 (microtubule affinity regulating kinase 4): 11.0% of control activity at 1.00uM; 3.0% of control activity at 10.00uM
- CHEK2 (checkpoint kinase 2): 10.0% of control activity at 10.00uM
- PIM2 (Pim-2 proto-oncogene, serine/threonine kinase): 4.0% of control activity at 10.00uM
- CLK2 (CDC like kinase 2): 2.0% of control activity at 1.00uM; 0.0% of control activity at 10.00uM
- MAP4K3 (mitogen-activated protein kinase kinase kinase kinase 3): -1.0% of control activity at 1.00uM; -1.0% of control activity at 10.00uM
- MAP3K5 (mitogen-activated protein kinase kinase kinase 5): 15.0% of control activity at 1.00uM; 3.0% of control activity at 10.00uM
- IKBKE (inhibitor of nuclear factor kappa B kinase subunit epsilon): 8.0% of control activity at 1.00uM; 1.0% of control activity at 10.00uM
- MAPK3 (mitogen-activated protein kinase 3): 1.0% of control activity at 1.00uM; 1.0% of control activity at 10.00uM
- MARK3 (microtubule affinity regulating kinase 3): 7.0% of control activity at 1.00uM; 4.0% of control activity at 10.00uM
- SIK3 (SIK family kinase 3): 4.0% of control activity at 10.00uM
- STK26 (serine/threonine kinase 26): 2.0% of control activity at 10.00uM
- MAP4K2 (mitogen-activated protein kinase kinase kinase kinase 2): 4.0% of control activity at 1.00uM; 1.0% of control activity at 10.00uM
- MAPK1 (mitogen-activated protein kinase 1): 8.0% of control activity at 1.00uM; 3.0% of control activity at 10.00uM
- IKBKB (inhibitor of nuclear factor kappa B kinase subunit beta): 14.0% of control activity at 10.00uM
- DAPK1 (death associated protein kinase 1): 10.0% of control activity at 10.00uM
- MINK1 (misshapen like kinase 1): 4.0% of control activity at 1.00uM; 1.0% of control activity at 10.00uM
- BRSK2 (BR serine/threonine kinase 2): 6.0% of control activity at 1.00uM; 2.0% of control activity at 10.00uM
- GSK3B (glycogen synthase kinase 3 beta): 2.0% of control activity at 1.00uM; 4.0% of control activity at 10.00uM
- ULK1 (unc-51 like autophagy activating kinase 1): 12.0% of control activity at 1.00uM; 4.0% of control activity at 10.00uM
- RPS6KA5 (ribosomal protein S6 kinase A5): 13.0% of control activity at 1.00uM; 4.0% of control activity at 10.00uM
- STK3 (serine/threonine kinase 3): 4.0% of control activity at 1.00uM; 3.0% of control activity at 10.00uM
- MAPK10 (mitogen-activated protein kinase 10): 12.0% of control activity at 10.00uM
- TTK (TTK protein kinase): 15.0% of control activity at 10.00uM
- MAP4K5 (mitogen-activated protein kinase kinase kinase kinase 5): 4.0% of control activity at 1.00uM; -1.0% of control activity at 10.00uM
- MKNK2 (MAPK interacting serine/threonine kinase 2): 13.0% of control activity at 1.00uM; 2.0% of control activity at 10.00uM
- SGK1 (serum/glucocorticoid regulated kinase 1): 12.0% of control activity at 1.00uM; 10.0% of control activity at 10.00uM
- ULK2 (unc-51 like autophagy activating kinase 2): 13.0% of control activity at 1.00uM; 3.0% of control activity at 10.00uM
